Organism: Homo sapiens
Source: DSigDB
Evidence: text mining of abstracts

Genes named with it (12):
- INS (insulin): PMID 21733061, 22690943, 23039321, 22972222, 23488656, 23378769
- SERPINB2 (serpin family B member 2): PMID 24081217, 22867630, 22867630, 23356568, 21320599
- GLP1R (glucagon like peptide 1 receptor): PMID 23033273, 23967137, 24842063, 24939431, 21727749, 21507182
- ALB (albumin): PMID 24843580, 21921362, 23801219, 23801219, 24014134, 25003075
- GIP (gastric inhibitory polypeptide): PMID 22397507, 22225957, 23818788, 22555471, 21239518, 23523961
- HBB (hemoglobin subunit beta): PMID 21537424, 23821355, 21537443, 23439802, 23630415, 24970999
- DPP4 (dipeptidyl peptidase 4): PMID 21332170, 21332170, 21332170, 20735236, 22456294, 20927248
- REEP5 (receptor accessory protein 5): PMID 23711060, 22475049, 20707611, 21431099, 23110260, 22651127
- GCG (glucagon): PMID 20441397, 22456294, 22397507, 21595278, 22442825, 21679097
- PNPLA3 (patatin like domain 3, 1-acylglycerol-3-phosphate O-acyltransferase): PMID 24137964, 22672501, 22512264, 20560108, 24188631
- TNF (tumor necrosis factor): PMID 20560108, 20560108, 22626875, 22626875, 22800967, 22800967
- CYGB (cytoglobin): PMID 20590741, 21488586, 22686547, 22339447, 20690781

Compound: Vildagliptin
